Compound: piperlongumine
Species: Homo sapiens
Database: Probes & Drugs

Targets (31):
- ALDH1A1 (aldehyde dehydrogenase 1 family member A1): biochemical pActivity 5.0
- AMPC: biochemical pActivity 5.4
- CYP3A4 (cytochrome P450 family 3 subfamily A member 4): biochemical pActivity 7.3
- FOXO3 (forkhead box O3): cellular pActivity 4.42
- MAPK1 (mitogen-activated protein kinase 1): biochemical pActivity 4.6
- MAPT (microtubule associated protein tau): biochemical pActivity 5.03
- MITF (melanocyte inducing transcription factor): cellular pActivity 5.13
- PAX8 (paired box 8): cellular pActivity 4.89
- PSMA1 (proteasome 20S subunit alpha 1): biochemical pActivity 4.82
- PSMA2 (proteasome 20S subunit alpha 2): biochemical pActivity 4.82
- PSMA3 (proteasome 20S subunit alpha 3): biochemical pActivity 4.82
- PSMA4 (proteasome 20S subunit alpha 4): biochemical pActivity 4.82
- PSMA5 (proteasome 20S subunit alpha 5): biochemical pActivity 4.82
- PSMA6 (proteasome 20S subunit alpha 6): biochemical pActivity 4.82
- PSMA7 (proteasome 20S subunit alpha 7): biochemical pActivity 4.82
- PSMA8 (proteasome 20S subunit alpha 8): biochemical pActivity 4.82
- PSMB1 (proteasome 20S subunit beta 1): biochemical pActivity 4.82
- PSMB10 (proteasome 20S subunit beta 10): biochemical pActivity 4.82
- PSMB11 (proteasome subunit beta 11): biochemical pActivity 4.82
- PSMB2 (proteasome 20S subunit beta 2): biochemical pActivity 4.82
- PSMB3 (proteasome 20S subunit beta 3): biochemical pActivity 4.82
- PSMB4 (proteasome 20S subunit beta 4): biochemical pActivity 4.82
- PSMB5 (proteasome 20S subunit beta 5): biochemical pActivity 4.82
- PSMB6 (proteasome 20S subunit beta 6): biochemical pActivity 4.82
- PSMB7 (proteasome 20S subunit beta 7): biochemical pActivity 4.82
- PSMB8 (proteasome 20S subunit beta 8): biochemical pActivity 4.82
- PSMB9 (proteasome 20S subunit beta 9): biochemical pActivity 4.82
- RORC (RAR related orphan receptor C): biochemical pActivity 5.28
- STAT3 (signal transducer and activator of transcription 3): cellular pActivity 5.16
- TP53 (tumor protein p53): biochemical pActivity 5.05
- TXNRD1 (thioredoxin reductase 1): cellular pActivity 5.04
